Organism: Homo sapiens
Source: Enrichr library Achilles fitness
Set type: genes whose shRNA knockdown changes the fitness of a cancer cell line more than in other lines
Resource: http://www.broadinstitute.org/achilles

Fitness increased (32):
ALDH9A1 ATP6V1G2-DDX39B CFD CHRNB2 DDX39B DNAJB4 FIP1L1 GATAD2A GUK1 HABP2 HAUS1 MAPKBP1 MED14 MYBL2 MYL12A NAA15 NUP58 OR1S2 PSMB6 PSMC3 RBBP4 RRM2 SF3A1 SNRPD2 SUZ12
TACC3 TMED10 TPCN2 UBC UBE2L3 ZNF200 ZNF566

Fitness decreased (67):
SMPD1, ZNF222, CRACR2A, GNAT1, MAP3K8, CYP26B1, RAB6B, AKNA, HNRNPH3, FOXI1, MAN1A2, CDH7, ANP32B, VPS13D, TNNC2, PSME1, DAP, ZSCAN32, ATXN7, CBS, GUCA1A, PCDH17, S100A7A, MLEC, ZHX2,
INSM2, SLITRK4, MS4A8, ARSF, NSD2, SPTAN1, RAB35, C11orf24, SLC37A1, TAS2R45, POLDIP3, LPAR3, S100A13, RABIF, EED, PPP2R2D, UGT2B15, BRWD1, CHRNA4, ATP6V0E1, SPOCK3, CYLD, HNF4G, SNX2, DLX6,
PPP2R3A, TULP4, WFDC11, ZP2, MED30, FGG, CHD2, STRN, ARF5, H2BW2, GZMH, RWDD2A, KRT13, PCDHGA5, SLC4A7, SLC16A12, TCN2

Gene set: HLF-liver
